Structure: pallidum (part 2 of 2)
Species: Mus musculus
Database: Alliance of Genome Resources curated wild-type expression
Identifier: EMAPA:32780
Parent terms: part of basal ganglia
Child terms with annotated genes: globus pallidus (103)
Aspect: anatomical structure

Genes expressed here, continued:
- Mcm5: (TS22, RNA in situ) PMID:14681479
- Mcm7 (minichromosome maintenance complex component 7): (TS22, RNA in situ) PMID:14681479
- Mdh1 (malate dehydrogenase 1, NAD (soluble)): (TS22, RNA in situ) PMID:14681479
- Mdh2: (TS22, RNA in situ) PMID:14681479
- Mdk: (TS22, RNA in situ) PMID:14681479
- Mecom: (TS22, RNA in situ) PMID:14681479
- Med14: (TS22, RNA in situ) PMID:14681479
- Meis2: (TS22, RNA in situ) PMID:14681479
- Melk: (TS22, RNA in situ) PMID:14681479
- Memo1: (TS22, RNA in situ) PMID:14681479
- Mfng: (TS22, RNA in situ) PMID:14681479
- Mif (macrophage migration inhibitory factor (glycosylation-inhibiting factor)): (TS22, RNA in situ) PMID:14681479
- Mir9-2hg: (TS22, RNA in situ) PMID:14681479
- Mis18a: (TS22, RNA in situ) PMID:14681479
- Mki67: (TS22, RNA in situ) PMID:14681479
- Mmp15: (TS22, RNA in situ) PMID:14681479
- Mmp17: (TS23, RNA in situ) PMID:21267068
- Msmo1: (TS22, RNA in situ) PMID:14681479
- Msto1: (TS22, RNA in situ) PMID:14681479
- mt-Atp6: (TS22, RNA in situ) PMID:14681479
- mt-Co3: (TS22, RNA in situ) PMID:14681479
- Mtap: (TS22, RNA in situ) PMID:14681479
- Mtcl3: (TS22, RNA in situ) PMID:14681479
- Mthfd1: (TS22, RNA in situ) PMID:14681479
- Mthfd1l: (TS22, RNA in situ) PMID:14681479
- Mthfd2: (TS22, RNA in situ) PMID:14681479
- Mtmr1: (TS22, RNA in situ) PMID:14681479
- Mtpn: (TS22, RNA in situ) PMID:14681479
- Mupc: (TS22, RNA in situ) PMID:14681479
- Mxd1: (TS22, RNA in situ) PMID:14681479
- Myb: (TS22, RNA in situ) PMID:14681479
- Mybbp1a: (TS22, RNA in situ) PMID:14681479
- Mylip (myosin regulatory light chain interacting protein): (TS22, RNA in situ) PMID:14681479
- Nars1: (TS22, RNA in situ) PMID:14681479
- Ncam2: (TS22, RNA in situ) PMID:14681479
- Ncf1 (neutrophil cytosolic factor 1): (TS22, RNA in situ) PMID:14681479
- Ndn: (TS22, RNA in situ) PMID:14681479
- Ndrg2: (TS22, RNA in situ) PMID:14681479
- Ndufa10: (TS22, RNA in situ) PMID:14681479
- Ndufa13: (TS22, RNA in situ) PMID:14681479
- Ndufa6: (TS22, RNA in situ) PMID:14681479
- Ndufab1: (TS22, RNA in situ) PMID:14681479
- Ndufb3: (TS22, RNA in situ) PMID:14681479
- Ndufs1 (NADH:ubiquinone oxidoreductase core subunit S1): (TS22, RNA in situ) PMID:14681479
- Ndufs2: (TS22, RNA in situ) PMID:14681479
- Negr1: (TS22, RNA in situ) PMID:14681479
- Nek6 (NIMA (never in mitosis gene a)-related expressed kinase 6): (TS22, RNA in situ) PMID:14681479
- Nek7: (TS22, RNA in situ) PMID:14681479
- Neo1: (TS22, RNA in situ) PMID:14681479
- Neurog1: (TS22, RNA in situ) PMID:14681479; (TS22, RNA in situ) PMID:17953485
- Nfe2l2: (TS22, RNA in situ) PMID:14681479
- Nfia: (TS22, RNA in situ) PMID:14681479
- Nfix (nuclear factor I/X): (TS22, RNA in situ) PMID:14681479
- Nfkb1: (TS22, RNA in situ) PMID:14681479
- Nfs1: (TS22, RNA in situ) PMID:14681479
- Nkain4: (TS22, RNA in situ) PMID:14681479
- Nkx2-1 (NK2 homeobox 1): (TS22, RNA in situ) PMID:25641263; (TS22, RNA in situ) PMID:14681479
- Nkx2-4: (TS22, RNA in situ) PMID:14681479
- Nme1: (TS22, RNA in situ) PMID:14681479
- Nme2: (TS22, RNA in situ) PMID:14681479
- Nme7: (TS22, RNA in situ) PMID:14681479
- Nos1 (nitric oxide synthase 1, neuronal): (TS22, RNA in situ) PMID:14681479
- Nos3: (TS22, RNA in situ) PMID:14681479
- Notch3: (TS22, RNA in situ) PMID:14681479
- Npas2: (TS28, RNA in situ) PMID:9012850
- Npepps: (TS22, RNA in situ) PMID:14681479
- Npr2: (TS22, RNA in situ) PMID:14681479
- Npy: (TS23, RNA in situ) PMID:21267068
- Nr1d2: (TS22, RNA in situ) PMID:14681479
- Nr2e1: (TS22, RNA in situ) PMID:14681479; (TS22, RNA in situ) PMID:17953485
- Nr2f2: (TS22, RNA in situ) PMID:14681479
- Nr2f6: (TS22, RNA in situ) PMID:14681479
- Nrcam: (TS22, RNA in situ) PMID:14681479
- Nrip1: (TS22, RNA in situ) PMID:14681479
- Nsd2: (TS22, RNA in situ) PMID:14681479
- Ntrk3: (TS22, RNA in situ) PMID:14681479
- Nudc: (TS22, RNA in situ) PMID:14681479
- Nudt2: (TS22, RNA in situ) PMID:14681479
- Nudt21 (nudix hydrolase 21): (TS22, RNA in situ) PMID:14681479
- Nudt5: (TS22, RNA in situ) PMID:14681479
- Nuf2: (TS22, RNA in situ) PMID:14681479
- Oat: (TS22, RNA in situ) PMID:14681479
- Ocln: (TS22, RNA in situ) PMID:14681479
- Odc1: (TS22, RNA in situ) PMID:14681479
- Ogdh: (TS22, RNA in situ) PMID:14681479
- Ogt (O-linked N-acetylglucosamine (GlcNAc) transferase (UDP-N-acetylglucosamine:polypeptide-N-acetylglucosaminyl transferase)): (TS22, RNA in situ) PMID:14681479
- Os9: (TS22, RNA in situ) PMID:14681479
- Otx2: (TS22, RNA in situ) PMID:14681479
- P3h4: (TS22, RNA in situ) PMID:14681479
- Pafah1b2: (TS22, RNA in situ) PMID:14681479
- Paics: (TS22, RNA in situ) PMID:14681479
- Pank1: (TS22, RNA in situ) PMID:14681479
- Pank3: (TS22, RNA in situ) PMID:14681479
- Pank4: (TS22, RNA in situ) PMID:14681479
- Papola: (TS22, RNA in situ) PMID:14681479
- Papss1: (TS22, RNA in situ) PMID:14681479
- Parva: (TS22, RNA in situ) PMID:14681479
- Parvb: (TS22, RNA in situ) PMID:14681479
- Pax6: (TS23, RNA in situ) PMID:12175506
- Pbk: (TS22, RNA in situ) PMID:14681479
- Pcbp3: (TS22, RNA in situ) PMID:14681479
- Pcdh17 (protocadherin 17): (TS22, RNA in situ) PMID:14681479
- Pcdha: (TS22, RNA in situ) PMID:14681479
- Pcp4: (TS22, RNA in situ) PMID:14681479
- Pcx: (TS22, RNA in situ) PMID:14681479
- Pcyt1a: (TS22, RNA in situ) PMID:14681479
- Pcyt1b: (TS22, RNA in situ) PMID:14681479
- Pde1a: (TS22, RNA in situ) PMID:14681479
- Pde1b: (TS22, RNA in situ) PMID:14681479; (TS22, RNA in situ) PMID:17953485
- Pde1c: (TS22, RNA in situ) PMID:14681479; (TS22, RNA in situ) PMID:17953485
- Pde2a: (TS22, RNA in situ) PMID:14681479; (TS28, immunohistochemistry) PMID:19506089
- Pde3b: (TS22, RNA in situ) PMID:14681479
- Pde4a: (TS22, RNA in situ) PMID:14681479
- Pde4b: (TS22, RNA in situ) PMID:14681479
- Pde4dip: (TS22, RNA in situ) PMID:14681479
- Pde5a: (TS22, RNA in situ) PMID:14681479
- Pde6d: (TS22, RNA in situ) PMID:14681479
- Pde7a: (TS22, RNA in situ) PMID:14681479
- Pde8b: (TS22, RNA in situ) PMID:14681479
- Pdgfra: (TS22, RNA in situ) PMID:14681479
- Pdha1: (TS22, RNA in situ) PMID:14681479
- Pdk1: (TS22, RNA in situ) PMID:14681479
- Pdk3 (pyruvate dehydrogenase kinase, isoenzyme 3): (TS22, RNA in situ) PMID:14681479
- Pds5a: (TS22, RNA in situ) PMID:14681479
- Pds5b: (TS22, RNA in situ) PMID:14681479
- Per2: (TS22, RNA in situ) PMID:14681479
- Pex14: (TS22, RNA in situ) PMID:14681479
- Pfkl: (TS22, RNA in situ) PMID:14681479
- Pgam1: (TS22, RNA in situ) PMID:14681479
- Pgam2 (phosphoglycerate mutase 2): (TS22, RNA in situ) PMID:14681479
- Pgk1: (TS22, RNA in situ) PMID:14681479
- Pgrmc1: (TS22, RNA in situ) PMID:14681479
- Phb2: (TS22, RNA in situ) PMID:14681479
- Phgdh: (TS22, RNA in situ) PMID:14681479
- Pi4k2a: (TS22, RNA in situ) PMID:14681479
- Pigq: (TS22, RNA in situ) PMID:14681479
- Pik3r1: (TS22, RNA in situ) PMID:14681479
- Pik3r3: (TS22, RNA in situ) PMID:14681479
- Pip5k1a: (TS22, RNA in situ) PMID:14681479
- Pipox: (TS22, RNA in situ) PMID:14681479
- Pisd: (TS22, RNA in situ) PMID:14681479
- Pitx1 (paired-like homeodomain transcription factor 1): (TS22, RNA in situ) PMID:14681479
- Pkia: (TS22, RNA in situ) PMID:14681479
- Pklr: (TS22, RNA in situ) PMID:14681479
- Pkm: (TS22, RNA in situ) PMID:14681479
- Pla2g12a: (TS22, RNA in situ) PMID:14681479
- Pla2g4e: (TS22, RNA in situ) PMID:14681479
- Pla2g5: (TS22, RNA in situ) PMID:14681479
- Plagl1: (TS22, RNA in situ) PMID:11578877
- Plcb3: (TS22, RNA in situ) PMID:14681479
- Plcb4: (TS22, RNA in situ) PMID:14681479
- Plcd3: (TS22, RNA in situ) PMID:14681479
- Plcl2: (TS22, RNA in situ) PMID:14681479
- Pld1: (TS22, RNA in situ) PMID:14681479
- Plk1: (TS22, RNA in situ) PMID:14681479
- Plod1: (TS22, RNA in situ) PMID:14681479
- Plpp3: (TS22, RNA in situ) PMID:14681479
- Plxna3: (TS22, RNA in situ) PMID:14681479
- Plxnb1: (TS22, RNA in situ) PMID:14681479
- Plxnb2: (TS22, RNA in situ) PMID:14681479
- Plxnc1: (TS22, RNA in situ) PMID:14681479; (TS22, RNA in situ) PMID:17953485
- Pmel: (TS22, RNA in situ) PMID:14681479
- Pmm1 (phosphomannomutase 1): (TS22, RNA in situ) PMID:14681479
- Pnp: (TS22, RNA in situ) PMID:14681479
- Pnpo: (TS22, RNA in situ) PMID:14681479
- Pnrc1: (TS22, RNA in situ) PMID:14681479
- Pofut2: (TS22, RNA in situ) PMID:14681479
- Pola2: (TS22, RNA in situ) PMID:14681479
- Pold1: (TS22, RNA in situ) PMID:14681479
- Pold3: (TS22, RNA in situ) PMID:14681479
- Pole3 (polymerase (DNA directed), epsilon 3 (p17 subunit)): (TS22, RNA in situ) PMID:14681479
- Pole4: (TS22, RNA in situ) PMID:14681479
- Polr1c: (TS22, RNA in situ) PMID:14681479
- Polr2a: (TS22, RNA in situ) PMID:14681479
- Polr2b: (TS22, RNA in situ) PMID:14681479
- Polr2g: (TS22, RNA in situ) PMID:14681479
- Polr2h: (TS22, RNA in situ) PMID:14681479
- Polr2j: (TS22, RNA in situ) PMID:14681479
- Polr3e: (TS22, RNA in situ) PMID:14681479
- Polr3h: (TS22, RNA in situ) PMID:14681479
- Por: (TS22, RNA in situ) PMID:14681479
- Pou3f2: (TS22, RNA in situ) PMID:14681479
- Pou3f3: (TS22, RNA in situ) PMID:14681479
- Pou3f4: (TS22, RNA in situ) PMID:14681479; (TS22, RNA in situ) PMID:17953485
- Ppa1: (TS22, RNA in situ) PMID:14681479
- Ppat: (TS22, RNA in situ) PMID:14681479
- Ppox: (TS22, RNA in situ) PMID:14681479
- Ppp2ca: (TS22, RNA in situ) PMID:14681479
- Ppt1: (TS22, RNA in situ) PMID:14681479
- Prc1: (TS22, RNA in situ) PMID:14681479
- Prdx1: (TS22, RNA in situ) PMID:14681479
- Prdx6: (TS22, RNA in situ) PMID:14681479
- Prdx6b: (TS22, RNA in situ) PMID:14681479
- Prim1: (TS22, RNA in situ) PMID:14681479
- Prim2: (TS22, RNA in situ) PMID:14681479
- Prkaca: (TS22, RNA in situ) PMID:14681479
- Prkca: (TS22, RNA in situ) PMID:14681479
- Prkd3: (TS22, RNA in situ) PMID:14681479
- Prkn: (TS28, immunohistochemistry) PMID:11675120
- Prmt2: (TS22, RNA in situ) PMID:14681479
- Prpf40a: (TS22, RNA in situ) PMID:14681479
- Prrx1: (TS22, RNA in situ) PMID:14681479
- Prrx2 (paired related homeobox 2): (TS22, RNA in situ) PMID:14681479
- Psap (prosaposin): (TS22, RNA in situ) PMID:14681479
- Psat1: (TS22, RNA in situ) PMID:14681479
- Psmc3 (proteasome (prosome, macropain) 26S subunit, ATPase 3): (TS22, RNA in situ) PMID:14681479
- Psph: (TS22, RNA in situ) PMID:14681479
- Ptbp2: (TS22, RNA in situ) PMID:14681479
- Ptgds: (TS22, RNA in situ) PMID:14681479
- Ptgis (prostaglandin I2 (prostacyclin) synthase): (TS22, RNA in situ) PMID:14681479
- Ptgs1: (TS22, RNA in situ) PMID:14681479
- Ptprd: (TS22, RNA in situ) PMID:14681479
- Ptprt: (TS22, RNA in situ) PMID:14681479; (TS22, RNA in situ) PMID:17953485
- Ptpru: (TS22, RNA in situ) PMID:14681479
- Pttg1ip: (TS22, RNA in situ) PMID:14681479
- Pura: (TS22, RNA in situ) PMID:14681479
- Pvalb (parvalbumin): (TS28, knock-in reporter) PMID:25071457
- Qars1: (TS22, RNA in situ) PMID:14681479
- Qdpr: (TS22, RNA in situ) PMID:14681479
- Rad21: (TS22, RNA in situ) PMID:14681479
- Rad54b: (TS22, RNA in situ) PMID:14681479
- Rara: (TS22, RNA in situ) PMID:14681479
- Rars1: (TS22, RNA in situ) PMID:14681479
- Rcan1: (TS22, RNA in situ) PMID:14681479
- Rec8 (REC8 meiotic recombination protein): (TS22, RNA in situ) PMID:14681479
- Recql4: (TS22, RNA in situ) PMID:14681479
- Reln (reelin): (TS22, RNA in situ) PMID:14681479
- Rfx7: (TS22, RNA in situ) PMID:14681479
- Rorb: (TS22, RNA in situ) PMID:14681479; (TS22, RNA in situ) PMID:17953485
- Rpe (ribulose-5-phosphate-3-epimerase): (TS22, RNA in situ) PMID:14681479
- Rpn2: (TS22, RNA in situ) PMID:14681479
- Rpp14: (TS22, RNA in situ) PMID:14681479
- Rrm1: (TS22, RNA in situ) PMID:14681479
- Rrm2: (TS22, RNA in situ) PMID:14681479
- Rtn2: (TS22, RNA in situ) PMID:14681479
- Runx1t1: (TS22, RNA in situ) PMID:14681479
- Ryk: (TS22, RNA in situ) PMID:14681479
- Sat1: (TS22, RNA in situ) PMID:14681479
- Satb1 (special AT-rich sequence binding protein 1): (TS22, RNA in situ) PMID:14681479
- Scaf4: (TS22, RNA in situ) PMID:14681479
- Scd2: (TS22, RNA in situ) PMID:14681479
- Scgn: (TS27, immunohistochemistry) PMID:20529129; (TS22, RT-PCR) PMID:20529129
- Scrt1 (scratch family zinc finger 1): (TS27, RNA in situ) PMID:16773660; (TS28, RNA in situ) PMID:16773660
- Scrt2: (TS27, RNA in situ) PMID:16773660
- Sdha: (TS22, RNA in situ) PMID:14681479
- Sdhb: (TS22, RNA in situ) PMID:14681479
- Sdhc: (TS22, RNA in situ) PMID:14681479
- Sdhd: (TS22, RNA in situ) PMID:14681479
- Sem1: (TS22, RNA in situ) PMID:14681479
- Sema5a: (TS22, RNA in situ) PMID:14681479; (TS22, RNA in situ) PMID:9464278
- Sephs2: (TS22, RNA in situ) PMID:14681479
- Septin5: (TS22, RNA in situ) PMID:14681479
- Septin7: (TS22, RNA in situ) PMID:14681479
- Sertad4b: (TS22, RNA in situ) PMID:14681479
- Setd5: (TS22, RNA in situ) PMID:14681479
- Setmar: (TS22, RNA in situ) PMID:14681479
- Sfrp1: (TS22, RNA in situ) PMID:14681479
- Sfrp2: (TS22, RNA in situ) PMID:14681479
- Sgk3: (TS22, RNA in situ) PMID:14681479
- Sgo1: (TS22, RNA in situ) PMID:14681479
- Sgo2a: (TS22, RNA in situ) PMID:14681479
- Shh: (TS22, RNA in situ) PMID:14681479
- Shroom1: (TS22, RNA in situ) PMID:14681479
- Siah1b: (TS22, RNA in situ) PMID:14681479
- Slc16a1 (solute carrier family 16 (monocarboxylic acid transporters), member 1): (TS22, RNA in situ) PMID:14681479
- Slc17a5 (solute carrier family 17 (anion/sugar transporter), member 5): (TS28, immunohistochemistry) PMID:16023578
- Slc18a2: (TS22, RNA in situ) PMID:14681479
- Slc19a1: (TS22, RNA in situ) PMID:14681479
- Slc1a5: (TS22, RNA in situ) PMID:14681479
- Slc20a1: (TS22, RNA in situ) PMID:14681479
- Slc22a13: (TS22, RNA in situ) PMID:14681479
- Slc25a3: (TS22, RNA in situ) PMID:14681479
- Slc29a4: (TS28, immunohistochemistry) PMID:17408864
- Slc30a1: (TS22, RNA in situ) PMID:14681479
- Slc31a1: (TS22, RNA in situ) PMID:14681479
- Slc32a1 (solute carrier family 32 (GABA vesicular transporter), member 1): (TS22, RNA in situ) PMID:14681479
- Slc35c1: (TS22, RNA in situ) PMID:14681479
- Slc38a10: (TS22, RNA in situ) PMID:14681479
- Slc39a1: (TS22, RNA in situ) PMID:14681479
- Slc39a3: (TS22, RNA in situ) PMID:14681479
- Slc6a1: (TS22, RNA in situ) PMID:14681479; (TS22, RNA in situ) PMID:17953485
- Smad5: (TS22, RNA in situ) PMID:14681479
- Smarca5 (SNF2 related chromatin remodeling ATPase 5): (TS22, RNA in situ) PMID:14681479
- Smc1a: (TS22, RNA in situ) PMID:14681479
- Smc2: (TS22, RNA in situ) PMID:14681479
- Smc3: (TS22, RNA in situ) PMID:14681479
- Smc4: (TS22, RNA in situ) PMID:14681479
- Smim11 (small integral membrane protein 11): (TS22, RNA in situ) PMID:14681479
- Smpd2 (sphingomyelin phosphodiesterase 2, neutral): (TS22, RNA in situ) PMID:14681479
- Snhg8: (TS22, RNA in situ) PMID:14681479
- Snw1: (TS22, RNA in situ) PMID:14681479
- Sod1: (TS22, RNA in situ) PMID:14681479
- Son: (TS22, RNA in situ) PMID:14681479
- Sox1: (TS22, RNA in situ) PMID:14681479
- Sox11: (TS22, RNA in situ) PMID:14681479
- Sox2 (SRY (sex determining region Y)-box 2): (TS22, RNA in situ) PMID:14681479
- Sox4: (TS22, RNA in situ) PMID:14681479
- Sox5: (TS22, RNA in situ) PMID:14681479
- Sox9 (SRY (sex determining region Y)-box 9): (TS22, RNA in situ) PMID:14681479
- Spag5: (TS22, RNA in situ) PMID:14681479
- Spast: (TS22, RNA in situ) PMID:14681479
- Spcs2 (signal peptidase complex subunit 2 homolog (S. cerevisiae)): (TS22, RNA in situ) PMID:14681479
- Spdef: (TS22, RNA in situ) PMID:14681479
- Spi1: (TS22, RNA in situ) PMID:14681479
- Srebf1: (TS22, RNA in situ) PMID:14681479
- Srgap3: (TS22, RNA in situ) PMID:14681479
- Srm: (TS22, RNA in situ) PMID:14681479
- Srpk1: (TS22, RNA in situ) PMID:14681479
- Sst: (TS22, RNA in situ) PMID:14681479; (TS22, RNA in situ) PMID:17953485
- St6gal1: (TS22, RNA in situ) PMID:14681479
- St6galnac4: (TS22, RNA in situ) PMID:14681479
- Stag1: (TS22, RNA in situ) PMID:14681479
- Stag2: (TS22, RNA in situ) PMID:14681479
- Stil: (TS22, RNA in situ) PMID:14681479
- Stk25: (TS22, RNA in situ) PMID:14681479
- Stmn3: (TS22, RNA in situ) PMID:14681479
- Stmn4: (TS22, RNA in situ) PMID:14681479
- Sucla2 (succinate-Coenzyme A ligase, ADP-forming, beta subunit): (TS22, RNA in situ) PMID:14681479
- Suclg1: (TS22, RNA in situ) PMID:14681479
- Suclg2: (TS22, RNA in situ) PMID:14681479
- Supt16: (TS22, RNA in situ) PMID:14681479
- Suv39h1: (TS22, RNA in situ) PMID:14681479
- Suv39h2 (suppressor of variegation 3-9 2): (TS22, RNA in situ) PMID:14681479
- Sv2a: (TS27, immunohistochemistry) PMID:23937191; (TS26, immunohistochemistry) PMID:23937191; 2 more
- Svop: (TS22, RNA in situ) PMID:14681479
- Syncrip: (TS22, RNA in situ) PMID:14681479
- Syne2: (TS22, RNA in situ) PMID:14681479
- Syt1: (TS22, RNA in situ) PMID:14681479
- Syt11: (TS22, RNA in situ) PMID:14681479
- Tab2: (TS22, RNA in situ) PMID:14681479
- Tac1: (TS22, RNA in situ) PMID:14681479; (TS22, RNA in situ) PMID:17953485
- Tacr3: (TS22, RNA in situ) PMID:14681479
- Taf1d (TATA-box binding protein associated factor, RNA polymerase I, D): (TS22, RNA in situ) PMID:14681479
- Tars1: (TS22, RNA in situ) PMID:14681479
- Tcf12: (TS22, RNA in situ) PMID:14681479
- Tcf4: (TS22, RNA in situ) PMID:14681479
- Tcf7l1: (TS22, RNA in situ) PMID:14681479
- Tcf7l2: (TS22, RNA in situ) PMID:14681479; (TS22, RNA in situ) PMID:17953485
- Tenm1: (TS22, RNA in situ) PMID:14681479
- Tenm3: (TS22, RNA in situ) PMID:14681479
- Tgfbr1: (TS22, RNA in situ) PMID:14681479
- Tgif2: (TS22, RNA in situ) PMID:14681479
- Th (tyrosine hydroxylase): (TS22, RNA in situ) PMID:14681479
- Thra: (TS22, RNA in situ) PMID:14681479
- Tkt: (TS22, RNA in situ) PMID:14681479
- Tle1: (TS22, RNA in situ) PMID:14681479
- Tle3: (TS22, RNA in situ) PMID:14681479
- Tle5 (TLE family member 5, transcriptional modulator): (TS22, RNA in situ) PMID:14681479
- Tmeff1: (TS22, RNA in situ) PMID:14681479
- Tmem131l: (TS22, RNA in situ) PMID:14681479; (TS22, RNA in situ) PMID:17953485
- Tmem176b: (TS22, RNA in situ) PMID:14681479
- Tmem50b (transmembrane protein 50B): (TS22, RNA in situ) PMID:14681479
- Tmod3: (TS22, RNA in situ) PMID:14681479
- Tmpo: (TS22, RNA in situ) PMID:14681479
- Tnrc6a: (TS22, RNA in situ) PMID:14681479
- Tomm70a: (TS22, RNA in situ) PMID:14681479
- Top2a: (TS22, RNA in situ) PMID:14681479
- Tpi1: (TS22, RNA in situ) PMID:14681479
- Traf4: (TS22, RNA in situ) PMID:14681479
- Trappc10: (TS22, RNA in situ) PMID:14681479
- Trim25: (TS22, RNA in situ) PMID:14681479
- Trim9 (tripartite motif-containing 9): (TS22, RNA in situ) PMID:14681479; (TS22, RNA in situ) PMID:17953485
- Trip13: (TS22, RNA in situ) PMID:14681479
- Trit1: (TS22, RNA in situ) PMID:14681479
- Trp53inp1: (TS22, RNA in situ) PMID:14681479
- Tsc22d1: (TS22, RNA in situ) PMID:14681479
- Ttc3: (TS22, RNA in situ) PMID:14681479
- Ttyh1: (TS22, RNA in situ) PMID:17953485; (TS22, RNA in situ) PMID:14681479
- Tubb4a: (TS22, RNA in situ) PMID:14681479
- Twf1: (TS22, RNA in situ) PMID:14681479
- Txnip: (TS22, RNA in situ) PMID:14681479
- Txnrd1: (TS22, RNA in situ) PMID:14681479
- Tyms: (TS22, RNA in situ) PMID:14681479
- Ube2g2: (TS22, RNA in situ) PMID:14681479
- Ube2k: (TS22, RNA in situ) PMID:14681479
- Ube3b: (TS22, RNA in situ) PMID:14681479
- Ube3c: (TS22, RNA in situ) PMID:14681479
- Ube4b: (TS22, RNA in situ) PMID:14681479
- Ugdh (UDP-glucose dehydrogenase): (TS22, RNA in situ) PMID:14681479
- Ugt1a6a: (TS22, RNA in situ) PMID:14681479
- Ugt1a6b: (TS22, RNA in situ) PMID:14681479
- Ulk2: (TS22, RNA in situ) PMID:14681479
- Uqcr10: (TS22, RNA in situ) PMID:14681479
- Uqcrc1: (TS22, RNA in situ) PMID:14681479
- Uqcrh: (TS22, RNA in situ) PMID:14681479
- Urod: (TS22, RNA in situ) PMID:14681479
- Usp8 (ubiquitin specific peptidase 8): (TS28, immunohistochemistry) PMID:20633544
- Vars1: (TS22, RNA in situ) PMID:14681479
- Vax1: (TS22, RNA in situ) PMID:14681479
- Vdac2: (TS22, RNA in situ) PMID:14681479
- Vim: (TS22, RNA in situ) PMID:14681479
- Wnk1: (TS22, RNA in situ) PMID:14681479
- Wnt7a: (TS22, RNA in situ) PMID:14681479; (TS22, RNA in situ) PMID:17953485
- Wnt7b: (TS22, RNA in situ) PMID:14681479; (TS22, RNA in situ) PMID:17953485
- Xpo1: (TS22, RNA in situ) PMID:14681479
- Yars1: (TS22, RNA in situ) PMID:14681479
- Ywhae: (TS22, RNA in situ) PMID:14681479
- Ywhag (tyrosine 3-monooxygenase/tryptophan 5-monooxygenase activation protein, gamma polypeptide): (TS22, RNA in situ) PMID:14681479
- Ywhah: (TS22, RNA in situ) PMID:14681479
- Zbtb16: (TS22, RNA in situ) PMID:14681479
- Zbtb20 (zinc finger and BTB domain containing 20): (TS22, RNA in situ) PMID:14681479; (TS22, RNA in situ) PMID:17953485
- Zeb2: (TS22, RNA in situ) PMID:14681479
- Zfand5: (TS22, RNA in situ) PMID:14681479
- Zfp516: (TS22, RNA in situ) PMID:14681479
- Zfp788: (TS22, RNA in situ) PMID:14681479

Further genes annotated to more specific terms (78):
- Adcy1 (adenylate cyclase 1)
- Adcy5 (adenylate cyclase 5)
- Adcy8 (adenylate cyclase 8)
- B3gat1 (beta-1,3-glucuronyltransferase 1)
- Bsg (basigin)
- Casp3 (caspase 3)
- Cdh18 (cadherin 18)
- Cited1 (Cbp/p300-interacting transactivator with Glu/Asp-rich carboxy-terminal domain 1)
- Crhr1 (corticotropin releasing hormone receptor 1)
- Csmd3 (CUB and Sushi multiple domains 3)
- Cul5 (cullin 5)
- Dmrtb1 (DMRT-like family B with proline-rich C-terminal, 1)
- Elfn1 (leucine rich repeat and fibronectin type III, extracellular 1)
- Elmo2 (engulfment and cell motility 2)
- Elmo3 (engulfment and cell motility 3)
- Enah (ENAH actin regulator)
- Flrt3 (fibronectin leucine rich transmembrane protein 3)
- Foxo1 (forkhead box O1)
- Gabra5 (gamma-aminobutyric acid type A receptor subunit alpha 5)
- Gpr155 (G protein-coupled receptor 155)
- Htr1a (5-hydroxytryptamine (serotonin) receptor 1A)
- Htr1b (5-hydroxytryptamine (serotonin) receptor 1B)
- Htr1d (5-hydroxytryptamine (serotonin) receptor 1D)
- Htr1f (5-hydroxytryptamine (serotonin) receptor 1F)
- Lingo1 (leucine rich repeat and Ig domain containing 1)
- Lmo3 (LIM domain only 3)
- Lmo4 (LIM domain only 4)
- Ltk (leukocyte tyrosine kinase)
- Mbp (myelin basic protein)
- Mef2a (myocyte enhancer factor 2A)
- Meis1 (Meis homeobox 1)
- Mirlet7d (microRNA let7d)
- Msi2 (musashi RNA-binding protein 2)
- Mtmr2 (myotubularin related protein 2)
- Npc1 (NPC intracellular cholesterol transporter 1)
- Npy2r (neuropeptide Y receptor Y2)
- Ntn1 (netrin 1)
- Ntrk1 (neurotrophic tyrosine kinase, receptor, type 1)
- Opalin (oligodendrocytic myelin paranodal and inner loop protein)
- Oprd1 (opioid receptor, delta 1)
- Pbx3 (pre B cell leukemia homeobox 3)
- Pcdh11x (protocadherin 11 X-linked)
- Pcdh7 (protocadherin 7)
- Pcdhga12 (protocadherin gamma subfamily A, 12)
- Podxl (podocalyxin-like)
- Pou3f1 (POU domain, class 3, transcription factor 1)
- Prkacb (protein kinase, cAMP dependent, catalytic, beta)
- Prkar1a (protein kinase, cAMP dependent regulatory, type I, alpha)
- Prkar1b (protein kinase, cAMP dependent regulatory, type I beta)
- Prkar2a (protein kinase, cAMP dependent regulatory, type II alpha)
- Prkar2b (protein kinase, cAMP dependent regulatory, type II beta)
- Prune1 (prune exopolyphosphatase)
- Rgma (repulsive guidance molecule family member A)
- Rgmb (repulsive guidance molecule family member B)
- Robo2 (roundabout guidance receptor 2)
- Rxfp3 (relaxin family peptide receptor 3)
- Scg5 (secretogranin V)
- Sema3a (sema domain, immunoglobulin domain (Ig), short basic domain, secreted, (semaphorin) 3A)
- Sema4f (sema domain, immunoglobulin domain (Ig), TM domain, and short cytoplasmic domain)
- Serpine2 (serine (or cysteine) peptidase inhibitor, clade E, member 2)
- Sfta3 (surfactant associated 3)
- Slc1a2 (solute carrier family 1 (glial high affinity glutamate transporter), member 2)
- Slc1a3 (solute carrier family 1 (glial high affinity glutamate transporter), member 3)
- Slc6a3 (solute carrier family 6 (neurotransmitter transporter, dopamine), member 3)
- Slc6a4 (solute carrier family 6 (neurotransmitter transporter, serotonin), member 4)
- Slc8a1 (solute carrier family 8 (sodium/calcium exchanger), member 1)
- Snca (synuclein, alpha)
- Sorcs1 (sortilin-related VPS10 domain containing receptor 1)
- Sorcs3 (sortilin-related VPS10 domain containing receptor 3)
- Stx12 (syntaxin 12)
- Tnk2 (tyrosine kinase, non-receptor, 2)
- Trio (triple functional domain (PTPRF interacting))
- Tshz2 (teashirt zinc finger family member 2)
- Tspan5 (tetraspanin 5)
- Tspyl2 (TSPY-like 2)
- Ubash3b (ubiquitin associated and SH3 domain containing, B)
- Unc5b (unc-5 netrin receptor B)
- Zfp521 (zinc finger protein 521)
